# BL4659 (PTPN11)

Organism: Homo sapiens
Source: Harmonizome dataset NURSA Protein Complexes
Set type: protein complex
Association: protein-protein complex associations by identification of protein in complex recovered using IP-MS
Measurement: protein complex by immuno-precipitation followed by mass spectrometry

Genes (50):
SQSTM1 ENO1 HSPA8 DYNC1H1 EEF1A1 ARMC7 ADD1 TPI1 PCMTD1 EEF1A2 CSTA PTPN11 PCMT1 RIF1 TKT TUBB ACTG1 DDX18 CSTF3 TUBB3 EPRS1 HSPA6 TUBGCP6 DDB1 HSPA1B
CSTF1 RGPD8 UBA1 LARS1 PDZD8 HSP90AB1 TUBA3E HSPA5 ACTC1 ACTG2 TUBA1C RC3H1 FLACC1 TUBB2A TUBB6 HSP90AA1 LRRC1 PTPRC HSPB1 HSPA2 YWHAB HECTD3 ALX1 TUBB4B EEF1G
